# transdifferentiation

Organism: Bos taurus
Source: Gene Ontology annotations
Aspect: biological process
Evidence codes: IEA electronic annotation; ISS sequence or structural similarity

The conversion of a differentiated cell of one fate into a differentiated cell of another fate without first undergoing cell division or reversion to a more primitive or stem cell-like fate.

Genes annotated directly (3):
- CD34 (CD34 molecule): involved in, IEA
- NEUROG3 (neurogenin 3): involved in, IEA
- INSM1 (INSM transcriptional repressor 1): involved in, ISS

Identifier: GO:0060290
Parent terms: is a cell differentiation
